Organism: Caenorhabditis elegans
Source: Alliance of Genome Resources disease annotations
Evidence codes: IEA electronic annotation

Associated genes (1):
- twnk-1 (SF4 helicase domain-containing protein): implicated via orthology, IEA based on TWNK (Hsa), Twnk (Mmu), mtDNA-helicase (Dme)

Disease: autosomal dominant progressive external ophthalmoplegia with mitochondrial DNA deletions 3
A chronic progressive external ophthalmoplegia that has material basis in heterozygous mutation in the TWNK gene on chromosome 10q24.31.
Identifier: DOID:0111520
Synonyms: PEOA3; progressive external ophthalmoplegia, autosomal dominant 3
Parent terms: is a autosomal dominant disease; is a chronic progressive external ophthalmoplegia
